ZNF175 (zinc finger protein 175)
Homo sapiens, ChEA3 tissue library, upper GI

Content: genes co-expressed with the factor in samples of this tissue

Co-expressed genes (300):
OR10AA1P, PAIP1P1, SLC4A1APP2, RP11-467J12.3, RP11-578F21.1, RP11-326C3.16, PPIAP6, RPL7AP65, GGN, VN1R80P, AC010150.1, RAC1P4, RP1-228P16.7, RP11-158M2.6, GAPDHP44, ZSWIM5P2, MTCYBP3, AC004938.5, CTD-2063L20.1, NPM1P13, CATSPERE, RP11-1281K21.10, KLHL14, NBPF13P, PCP2,
AP000281.1, RP1-190J20.2, BBOX1, HIGD2B, RPL30P11, MRPL49P1, FGF22, RP11-347C18.1, LTBP3, ACVR1C, PLPP5, MYOCD, MTND6P18, CH17-39B16.1, SOX17, ARHGAP42, MICU3, RP11-120J4.1, AP000354.2, RP3-375P9.2, MMGT1, ZNF780B, HTR1E, ZWILCH, TXLNA,
FTLP10, TBC1D20, RP11-552E4.3, AC130464.1, NUDT13, RPS4XP1, ADCY8, MPZL1, ZNF670, MTND2P16, TRMT10A, NMNAT2, CIMIP5, RP11-512F24.1, IPMK, ANKRD53, ZNF92, MAP3K19, ENTREP1, FUT8, PRDM10, SIRPA, NUP62CL, TCF7L1, SMIM30,
RP11-781E19.1, NEFH, RPL6P7, RP1-303A1.1, GRID2, RP1-101G11.2, RP4-764D2.1, RPL23AP61, FMC1-LUC7L2, POM121L1P, NUDCD3, SESN2, PKHD1, AIM2, MSS51, TSPOAP1, ZG16B, LL0XNC01-116E7.1, INSYN1, TBC1D22B, RPS16P8, AP000350.6, GMPPA, CDK20, CTD-2021K4.1,
NRN1, SPON1, XXBAC-B444P24.10, PSMD4, UQCC5, CTSO, RNF180, TSR1, INPP4A, FNDC9, CEP70, ERAP2, RABGAP1, RP11-405L18.4, GLCCI1, KCTD14, TEKT4P2, TRPM1, UGT2A1, XKR8, TUBE1, YPEL5P2, GOLGA8R, PALS1, WIPI2,
ATPAF1, PEX10, FADS1, CDIP1, NDUFAF5, ERC2, HRH3, GPN3, ADAT3, PLEKHM3, MAGI3, CEP68, RAB22A, FAM156B, AC073900.4, ZNF501, SAMD15, WTIP, RP11-503N18.5, NR4A3, RNF32, PDGFD, NEUROD4, TPCN1, MAGI1,
TMEM179, RPL32P26, AC113404.1, AC108059.2, PARP6, PABIR1, NRP1, DCAF4, SLC13A4, BCLAF1, FNDC5, GSKIP, RBM24, RPL31P35, ENAM, MEF2C, RP11-112J1.1, LIN9, PCDHA11, DSC1, PSMB6, RPL12P6, SEMA3A, GATAD1, AMZ2P1,
PPP4R1L, TRAF5, RNF214, DMRTC2, AL353662.1, TGM2, TESPA1, ROR1, SEC22C, RP11-452G18.2, HAUS5, CHRNA6, KATNIP, TM2D3, NSF, NPM1P39, RP11-84H6.1, ZMYM5, ZNF155, RCOR3, ZNF608, ARSB, AC092933.4, BTF3P7, RP11-747I9.1,
PHTF2, DNAAF9, SPACA1, TERF1, OTUD5, GLP1R, HIGD1B, FAM209A, KIF24, CTD-2015H6.2, KCNQ3, CCDC121, MAP3K12, SLC27A3, SPARCL1, GADD45G, RP11-846F4.6, MFAP1, NBPF2P, NEU1, PBRM1, SP3, RPL17P44, ZNF345, C8orf88,
SBF2, FAM149A, ECEL1P2, CEP128, HCN2, ANKRD50, PCDHA7, CD81, WDR36, PEX13, CCR10, AFAP1, DTNA, PKD2, SLC2A9, RPL13AP23, POU5F1B, RPSAP8, SIX1, EDEM2, ADGRE4P, SRRD, COQ7, ZNF2, RPL23AP85,
IVD, TRPA1, COX7B2, RIPOR2, OR6M1, GPRASP3, APPL1, PAX3, KIF1A, RP11-114H23.3, ZNF717, RP11-463H24.1, GPC4, ZMYM6, CCDC25, MMP11, PPM1A, DDX25, KLHDC2, SLC23A2, XIAP, RPL23AP59, TLN2, ALKBH3, PTPN20,
AGFG2, ATP6V1G1P7, ZEB2, RELL2, SH3GL1P1, CDH15, GSTM4, THRAP3, TMED11P, UBOX5, SNORC, TMEM131L, MINAR1, TTF1, HERC3, TENM1, ERGIC2, ZNF781, GLRX2, ALDH9A1, TIGIT, DRG1, MTCYBP28, CIAO2B, MSANTD3-TMEFF1
